# fat cell

Organism: Drosophila melanogaster
Source: Alliance of Genome Resources curated wild-type expression

A cell that is the principal cell type of the fat body and is filled with lipid droplets.

Genes expressed here (4):
- SPARC (Secreted protein, acidic, cysteine-rich): (third instar larval stage, in situ reporter) PMID:26090908
- fit (female-specific independent of transformer): (adult stage, immunohistochemistry) PMID:28102207
- tobi (target of brain insulin): (adult stage, RNA in situ) PMID:18396138
- Hnf4 (Hepatocyte nuclear factor 4): (adult stage, immunohistochemistry) PMID:30554999

Identifier: FBbt:00046052
Synonyms: adipocyte; adipose cell; fat body cell
Parent terms: is a somatic cell; part of adipose system
